microRNA set: nuclear body
Species: Homo sapiens
Database: miEAA, miRPathDB GO Cellular component mature

microRNAs (66):
hsa-let-7b-5p, hsa-miR-1179, hsa-miR-1180-3p, hsa-miR-1226-3p, hsa-miR-149-5p, hsa-miR-155-5p, hsa-miR-15a-5p, hsa-miR-15b-5p, hsa-miR-16-5p, hsa-miR-17-3p, hsa-miR-182-5p, hsa-miR-183-5p, hsa-miR-186-5p, hsa-miR-18a-3p, hsa-miR-18a-5p, hsa-miR-193b-3p, hsa-miR-195-5p, hsa-miR-19a-3p, hsa-miR-19b-3p, hsa-miR-200b-3p, hsa-miR-200c-3p, hsa-miR-21-5p, hsa-miR-2110, hsa-miR-218-5p, hsa-miR-22-3p,
hsa-miR-221-3p, hsa-miR-222-3p, hsa-miR-26a-5p, hsa-miR-27a-3p, hsa-miR-27b-3p, hsa-miR-324-3p, hsa-miR-324-5p, hsa-miR-325, hsa-miR-331-3p, hsa-miR-340-5p, hsa-miR-342-5p, hsa-miR-376a-5p, hsa-miR-424-5p, hsa-miR-4261, hsa-miR-4723-5p, hsa-miR-484, hsa-miR-494-3p, hsa-miR-497-5p, hsa-miR-513a-5p, hsa-miR-518b, hsa-miR-518c-3p, hsa-miR-520d-5p, hsa-miR-524-5p, hsa-miR-548as-3p, hsa-miR-548c-3p,
hsa-miR-548e-5p, hsa-miR-548n, hsa-miR-615-3p, hsa-miR-651-3p, hsa-miR-6782-5p, hsa-miR-6824-5p, hsa-miR-6838-5p, hsa-miR-6870-5p, hsa-miR-7-1-3p, hsa-miR-7-2-3p, hsa-miR-7111-5p, hsa-miR-744-5p, hsa-miR-877-3p, hsa-miR-92a-2-5p, hsa-miR-92a-3p, hsa-miR-935
